Transcription factor: ZNF135 (zinc finger protein 135)
Species: Homo sapiens
Database: ChEA3, GTEx co-expression library
Content: the 300 genes whose expression follows the factor's most closely across GTEx samples

Co-expressed genes (300):
ZSCAN18, POGZ, RING1, ZNF471, TMEM8B, ZNF793, ZNF177, DMTF1, ZNF83, BBS1, PHC1, TDRP, SLC25A27, DTX3, IFT172, ANKS3, IFT140, ZNF875, LUC7L, CELF6, MELTF-AS1, INTU, ARMCX4, TTC14, EOLA2-DT,
SH2B1, ZNF334, RIC3, KLF3-AS1, ZNF76, ZMAT1, GFOD3P, ZNF248, ZNF226, ATN1, ZNF638, ZNF528, ZNF512, THOC1, INTS3, CEP290, ZNF780B, NINL, MTA1, MZF1, LRRC37A3, WDR6, ZFP28, GPRASP1, CCDC191,
CCDC30, ARHGAP33, RABL2B, RABL2A, LINC00665, L3MBTL1, TSC2, DDX17, ZSCAN26, ZBTB4, CPLANE1, LENG8, ZNF606, PAN2, ARMCX2, ZNF767P, EBF4, PNISR, PRPF40B, C20orf96, MAMDC2-AS1, ZNF599, ZNF577, PARP6, SMARCC2,
PHF1, CIRBP, POLI, ZNF585B, EOLA1-DT, PABPN1, SUPT7L, ZNF559, ZNF251, ZNF540, ZNF667-AS1, ZNF418, OBSL1, ZBED8, CABIN1, USP20, SRSF5, CCDC148, WDR19, CDRT4, EXOC7, ZRANB2, HDAC6, BLTP1, WDR27,
MSANTD2, CCDC24, KAT2A, VPS26C, TTC8, ATXN2, ZNF607, EPM2AIP1, NTN5, TP53BP1, SPIN1, SOX12, SPEF2, KCTD7, ING5, SAFB2, EFHC1, BBS9, STK36, PCED1A, IFT46, CDK9, ZNF10, UPF3A, MATCAP1,
SPACA6, INTS11, RTL5, TCTN1, ZNF692, RBM5, ZNF580, GABPB2, HNRNPH3, SNRNP70, INPP5E, WBP1, CCDC57, PLA2G6, CEP126, MAGED2, ZNF514, TCTN2, TIA1, SPPL2A, ZNF781, DZANK1, MALAT1, SMG6, GOLGA8A,
STX16, SMPD4, TRO, MLX, TTLL3, CROCCP3, LACTB, CCDC66, ZNF582-DT, IFT81, ZNF667, AHSA2P, ZNF594, MPPED2, HEMK1, TSC1, LINC02102, ZMIZ2, RTEL1, BBS5, GRM6, ZFP2, RHPN1, RBM6, ZNF133,
WDR73, ZNF518A, NT5C3B, VTI1A, NEURL4, PILRB, WFS1, CLCN6, AHI1-DT, TUBGCP6, TCEA2, DRC4, TRPC1, APBB3, ZNF483, NICN1, CFAP91, TMEM50B, ZMYM3, ZSCAN1, RBM4B, DPP3, KPNA5, CHP1, PLXNA3,
MRNIP, RAB11B, ZNF37BP, FAM228B, TSPYL2, COG7, PIGQ, MARS2, LZTR1, POLR1HASP, PSME3, PSMA5, CDK20, FOXO6, TTC28-AS1, OSGEP, ZNF517, CD27-AS1, MAIP1, NME3, CCNL2, GPN1, HEMK2, PTOV1, MMADHC,
CHD3, IFT38, PHF2, PLEKHG4B, CDAN1, ZNF436-AS1, MRPL44, EXD3, MAN2C1, TBCD, RAB36, MRPL37, CAPRIN2, SYNGAP1, P4HTM, DDX28, PRPF3, ZNF610, ZNF529, B9D1, PRORP, ZNF493, CEP95, CLBA1, TUB,
PMM2, PI4KB, COPS7B, GSTM2, CBFA2T2, ABRAXAS2, AKAP8L, LTBP3, LINC01089, DPY19L2, TRMT10C, IFT80, SCNN1D, SYNE1, USP11, KATNAL2, COL16A1, IRAK1, SIN3B, PPP1R3E, RAMAC, ATAT1, CDK5RAP3, CPSF7, LSM12,
ZNF660, TENM4, ZFP90, DCTPP1, LINC02021, CFAP298, MC1R, BRF1, DYNC2LI1, PATZ1, MKRN7P, PGGT1B, CLP1, SLC27A1, PHF21B, NUMA1, MRPS25, HPS6, MOK, WDR59, NUMBL, CRAMP1, SENP6, ATG4B, UTP3
